# GOMF_TAP_BINDING

Organism: Mus musculus
Source: MSigDB 2026.2.Mm, GO molecular function

TAP binding

Members (17):
- H2-D1 (histocompatibility 2, D region locus 1)
- H2-K1 (histocompatibility 2, K1, K region)
- H2-M10.1 (histocompatibility 2, M region locus 10.1)
- H2-M10.2 (histocompatibility 2, M region locus 10.2)
- H2-M10.4 (histocompatibility 2, M region locus 10.4)
- H2-M2 (histocompatibility 2, M region locus 2)
- H2-M3 (histocompatibility 2, M region locus 3)
- H2-Q1 (histocompatibility 2, Q region locus 1)
- H2-Q10 (histocompatibility 2, Q region locus 10)
- H2-Q2 (histocompatibility 2, Q region locus 2)
- H2-Q4 (histocompatibility 2, Q region locus 4)
- H2-Q6 (histocompatibility 2, Q region locus 6)
- H2-Q7 (histocompatibility 2, Q region locus 7)
- H2-T23 (histocompatibility 2, T region locus 23)
- Tap1 (transporter 1, ATP-binding cassette, sub-family B (MDR/TAP))
- Tap2 (transporter 2, ATP-binding cassette, sub-family B (MDR/TAP))
- Tapbp (TAP binding protein)

Exact source: GO:0046977
